Transcription factor: NCOA3 (nuclear receptor coactivator 3)
Species: Homo sapiens
Database: ChEA3 tissue library, retina
Content: genes co-expressed with the factor in samples of this tissue

Co-expressed genes (300):
HOXD10, HNF1B, TNF, ICAM1, SLC48A1, HORMAD1, HAVCR1, PAX2, SHH, PDZK1IP1, CXCL1, RBM22P3, TIMD4, ITGB3, KLRC2, CCL20, RP5-1049G16.4, CD40, KLRC3, IL17C, MRPL42P6, HOXD11, KLRC4, SERBP1P4, RP6-191P20.3,
AC013410.1, H2AB3, PLEK2, TINAGL1, HMGB2P1, AADACL2, RP11-758B24.1, OR2A7, CLDN1, TGFA, ADGRG6, RP11-391L3.5, SLCO4A1, COXFA4L3, RP11-182I10.1, CXCL2, CH507-9B2.1, CTD-2331H12.8, AIMP1P2, TNFAIP2, RP11-429A20.2, PAX8, YBX1P8, RP11-231N9.1, LRRN4,
AKR1B1, AC007919.19, KLRC4-KLRK1, RAB3D, EIF3FP1, NFU1P2, PLAU, RP13-492C18.2, HAS3, IRAK2, FDX1P1, ZNF587P1, DRC10, TNFSF18, AL356585.1, AL356585.2, NLRP3P1, NDUFA9P1, EFNA1, OR2AT2P, AC013410.2, TEX13B, PADI2, RAPGEF3, ARHGEF34P,
ME2P1, AL109923.1, RP11-467P22.5, CPSF1P1, JAK1, AC013444.1, C3, FGD6, RP11-686G8.1, CRIP1, OR2AT4, RP11-365D23.4, RBPMSLP, SFN, LAMB3, BIRC3, EREG, RP13-492C18.1, ITCH, ZNFX1, LAT2, DNAJB6, WNT7B, RARRES2P6, RP11-164H5.1,
HELZ2, HMSD, DUXAP8, CARS1P2, IER3, SERPINA6, NFAT5, SECTM1, HIGD1AP6, CLIP2, NPM1P50, ECE1, IFNAR2, ICOSLG, HMGN1P17, UGT2B7, GNL3L, DUXAP9, SFTPA2, CTD-2535L24.2, HOXD9, RBMX2P2, RP4-620E11.4, RPL23AP2, RPS4XP10,
FAM133CP, SLCO2B1, SUCNR1, RP11-613E4.5, OSMR, RELB, RP11-248E9.7, TYMP, AC013467.1, NFS1, COX6CP1, AC002075.3, CASR, SLC16A5, CDC42P1, TSPAN18, MICAL3, NFKBIA, CCNJP2, RNF213, GAPDHP49, KIAA1671, SFTPA1, RP5-1174J21.2, CD37,
PATJ, PRKAG2, ARHGEF5, RP5-1041C10.3, ANKRD20A11P, ENTPD2, SPMAP2, RBM17P1, IL6, RPS5P2, GCNT7, DFFA, RP11-312P21.2, PISD, RP13-644M16.5, USP31, ERBB3, MTND1P32, NDUFA3P1, FERMT1, LAMC2, MYEOV, ARHGAP8, TCL1B, LL22NC03-88E1.17,
NEURL3, ADAT1, CATSPERZ, HOXC9, COX6B1P3, GPRC5D, CDH16, RP11-1029M24.4, RP11-129B9.2, A4GALT, TINAG, ARHGEF16, KIRREL1, PRSS22, CDCP1, IFITM9P, RP11-403I13.10, EGFR, CTA-313A17.2, RP11-292B8.2, AC083855.5, IL18R1, APOOP1, RPL7P57, RP11-356I18.1,
NUGGC, BAIAP2L1, RP11-191L9.5, FRMD8, CBS, RPS6KA1, RP11-303G3.6, ZFP64, RBM17P2, RP11-87N3.6, PSORS1C2, MOB3A, RP11-22B10.3, HOXD8, SQOR, RIGI, RPS3P1, TAPBP, GRB7, SERPIND1, MALL, ASLP1, LTB, TMEM40, EBI3,
RP11-314N13.10, ACTL11P, RP1-168P16.3, CLDN11, MACROD2, BUD31P2, CT45A3, MIDEAS, MKLN1, RP1-308E4.1, ARHGEF35, TRANK1, RP11-277P12.6, RP3-323B6.1, PM20D1, TNFSF15, MTMR12, IL22RA1, CLDN4, ARRB1, AL589743.1, DENND3, HUWE1, PSMD10P1, ZC3H12A,
AQP7P1, HIGD1AP16, RP11-182I10.2, LRP5L, CTD-2522E6.4, AL590762.10, AP000304.12, CNTNAP3, RP11-11M20.2, RP4-597J3.1, H2AZP6, EIF5P2, TRIML1, SHC1, APOBEC3D, SLC17A3, TNFRSF10A, RP11-627D16.2, WDR59, C1QTNF8, GALNS, RP11-423E7.1, TARS1, ABCC3, RIPK4,
RP13-39P12.2, MTCYBP32, RPS3P2, RPL31P58, KCNJ16, VWDE, SGK2, CXCL8, CDK12, LINC00328-2P, RP11-1029F8.1, MYBL2, CYBA, DOCK4, IFNGR2, ASIP, SLC4A11, UBE2CP3, CMIP, ARHGAP45, BLACE, GDF15, GAPDHP39, POU5F1, ZNF335
